structural constituent of active zone
Homo sapiens, SynGO

GO term: GO:0098882

Annotated genes (8):
- BSN (bassoon presynaptic cytomatrix protein): PMID 21092861 (intacttissue, hires, wffluo, patchclamp, knockout); PMID 26793095 (intacttissue, cultneuron, cellfree, em, generic, knockout, rnai, overexpression, antibody)
- CTBP2 (C-terminal binding protein 2): PMID 26929012 (intacttissue, em, knockout); PMID 26929012 (intacttissue, em, patchclamp, knockout)
- ERC1 (ELKS/RAB6-interacting/CAST family member 1): PMID 27537483 (cultneuron, em, confocal, patchclamp, wb, knockout)
- ERC2 (ELKS/RAB6-interacting/CAST family member 2): PMID 27537483 (cultneuron, em, confocal, patchclamp, wb, knockout)
- PCLO (piccolo presynaptic cytomatrix protein): PMID 26793095 (intacttissue, cultneuron, cellfree, em, generic, knockout, rnai, overexpression, antibody)
- RIMBP2 (RIMS binding protein 2): PMID 27671655 (cultneuron, hires, optical, knockout, antibody)
- RIMS1 (regulating synaptic membrane exocytosis 1): PMID 21241895 (cultneuron, confocal, patchclamp, knockout); PMID 27537483 (cultneuron, em, confocal, patchclamp, wb, knockout)
- RIMS2 (regulating synaptic membrane exocytosis 2): PMID 21241895 (cultneuron, confocal, patchclamp, knockout); PMID 27537483 (cultneuron, em, confocal, patchclamp, wb, knockout)
